Organism: Homo sapiens
Source: Harmonizome dataset HMDB Metabolites of Enzymes
Set type: metabolite
Association: protein-metabolite associations by manual literature curation
Measurement: association by literature curation

Genes (34):
APOA1 APOA4 APOA5 APOB APOC3 APOE CD36 CEL CES1 CETP CPT1A CPT1B CPT2 DGAT1 DGAT2 LIPA LIPC LIPE LIPF LIPG LPL MGLL MOGAT1 MOGAT2 MOGAT3
MTTP P4HB PLB1 PNLIP PNLIPRP1 PNLIPRP2 PNPLA3 PNPLA4 SLC27A1

Gene list: TG(20:1(11Z)/18:4(6Z,9Z,12Z,15Z)/22:5(7Z,10Z,13Z,16Z,19Z))
Link: http://www.hmdb.ca/metabolites/HMDB50772
